GO0017069 snrna binding
Homo sapiens, miEAA, miRWalk GO mature

microRNAs (23):
- hsa-let-7b-5p
- hsa-miR-1-3p
- hsa-miR-10a-5p
- hsa-miR-1303
- hsa-miR-1307-3p
- hsa-miR-155-5p
- hsa-miR-16-5p
- hsa-miR-17-3p
- hsa-miR-17-5p
- hsa-miR-193a-3p
- hsa-miR-193b-3p
- hsa-miR-198
- hsa-miR-20a-5p
- hsa-miR-222-3p
- hsa-miR-24-3p
- hsa-miR-27b-3p
- hsa-miR-320c
- hsa-miR-324-3p
- hsa-miR-324-5p
- hsa-miR-34a-5p
- hsa-miR-503-5p
- hsa-miR-877-3p
- hsa-miR-92a-3p
